Organism: Homo sapiens
Source: Enrichr library Jensen DISEASES
Set type: genes associated with a disease
Resource: http://diseases.jensenlab.org/

Genes (13):
ADCY10, CLCNKB, CLDN14, CLDN16, CLDN19, DPY30, FAM20A, FAM20C, FXYD2, GPI, GRHPR, SLC34A3, SLC4A1

Gene set: Nephrocalcinosis
